Cell type: Exausted T(Tex) cell, Skin, Cutaneous Squamous Cell Carcinoma
Species: Homo sapiens
Database: CellMarker 2.0
Papers: Decreased cytotoxic T cells and TCR clonality in organ transplant recipients with squamous cell carcinoma. NPJ precision oncology 2020 (PMID 32550269)
Tissue: Skin
Condition: Cutaneous Squamous Cell Carcinoma

Marker genes (4):
- CTLA4 (cytotoxic T-lymphocyte associated protein 4): experiment (PMID 32550269)
- BTLA (B and T lymphocyte associated): experiment (PMID 32550269)
- PDCD1 (programmed cell death 1): experiment (PMID 32550269)
- LAG3 (lymphocyte activating 3): experiment (PMID 32550269)
